weak
Homo sapiens, Harmonizome dataset GeneRIF Biological Term Annotations

Set type: biological term
Association: gene-biological term associations from literature-supported statements describing functions of genes
Measurement: association by literature curation

Genes (323):
A2M, ABO, ACE, ACTN1, ADAMTS4, ADIPOQ, ADORA2A, ADRA2A, ADRB3, AFP, AGER, AGT, AHCYL1, AHI1, AHR, AKAP4, AKT1, ALB, ANGPT1, APC, APEX1, APEX2, APOB, APOE, APP,
AQP2, AR, ARHGAP22, ATP5F1B, AURKA, AURKB, BANK1, BCL2, BDNF, BMAL1, BMP6, CA12, CAT, CBX5, CCK, CCL20, CCL3, CCR3, CD14, CD28, CD34, CD3E, CD86, CD8A, CDH1,
CDKN1C, CDKN2A, CEBPA, CFTR, CHEK2, CHRNA3, CIP2A, CKS1B, CLCNKB, CLDN1, CLDN5, COBL, COMT, CRP, CRTC2, CTCF, CTLA4, CTNNB1, CTSS, CTTN, CXCL8, CXCR6, CYP11A1, CYP1A2, CYP24A1,
CYP27B1, CYP2D6, CYP3A4, DAOA, DAOA-AS1, DEFA1, DEFB4A, DICER1, DKK1, DLD, DLG5, DNAAF4, DPYD, DRD2, DRD4, DRD5, DTNBP1, EGF, EGFR, EIF4B, EPHX1, ERBB2, ERBB3, ERCC2, ERG,
ESR1, ESR2, EYA1, F12, F2RL1, F5, F8, FABP1, FADS1, FADS2, FCGR2A, FCGRT, FGF23, FGF7, FGFR1, FMR1, FN1, FOLR1, FOXC2, FOXF1, FTO, G6PD, GABRB3, GGT1, GHR,
GJA8, GLO1, GSTM1, GSTP1, GSTT1, HABP2, HAND2, HAND2-AS1, HBG2, HIF1A, HLA-B, HLA-G, HNRNPL, HP, HPRT1, HRAS, HSD11B2, HSD17B1, HTRA2, HYAL2, ICAM1, IDH1, IFNAR1, IGF1, IGFBP2,
IKBKG, IL17A, IL17F, IL18, IL2, IL6, INHBA, IRF5, JAK1, KAT6B, KCNH2, KCNQ1, KIFC1, KIT, KLK11, KLRG1, KPNA1, KPNA4, KRT19, KRT8, LBP, LCK, LECT2, LEP, LEPR,
LGI1, LHCGR, LILRB1, LTBP1, LTO1, MAFF, MAOA, MAP2, MAPK1, MAPT, MASP1, MAU2, MBL2, MC1R, MDM2, MECP2, MIR148A, MKI67, MLH1, MMP2, MMP9, MOGS, MORF4L1, MPO, MSH2,
MSLN, MSRB2, MT3, MTHFR, MTOR, MTR, MUC1, MUC4, MYO9B, NAA10, NAMPT, NEDD9, NEU1, NEU3, NF1, NFE2, NFKB1, NGFR, NOD2, NOG, NOS2, NQO1, NR3C2, NRXN3, OAS1,
OPTN, PAH, PARP2, PCDH8, PCP2, PDGFB, PECAM1, PER2, PFN2, PGK1, PHB1, PKD2, PLA2G4A, PLA2G4C, PLAUR, PLN, POLR2A, PON1, PPARG, PRKAA2, PROZ, PTGS2, PTK2, PTN, PTX3,
PUF60, PYY, RAC1, RASSF1, RB1, RET, RETN, RHCE, RHD, ROBO1, RUNX3, SELPLG, SERPINA10, SERPINE1, SHBG, SHH, SLC14A1, SLC1A1, SLC22A2, SLC22A4, SLC22A6, SLC2A1, SLIT1, SMARCA4, SORL1,
SOST, SOX11, SOX9, SP1, SP3, SPAST, SPINK1, SPINT1, SSTR2, SSTR4, SSTR5, STAT3, STK11, TAAR6, TCF7L2, TFPI, TGFB1, TGIF1, TGM2, THBS1, TIA1, TIMP1, TLR4, TNF, TNFAIP3,
TNFRSF12A, TNFRSF1A, TNFSF12, TP53, TPM2, TPPP, TPT1, TSG101, TTR, TUBB3, UBQLN1, UCHL1, UGT1A, UPF1, UPF2, VDR, VEGFA, VEGFC, VIM, VWF, XRCC1, YWHAQ, ZMAT4
